Organism: Drosophila melanogaster
Source: FlyBase phenotype annotations (phenotypic class, or the anatomical structure affected)

Genes whose perturbation gives this phenotype (11):
- ptc (patched): ptc<9> PMID:10978284
- en (engrailed): en<4> PMID:10978284
- exd (extradenticle): exd<1> (ventral) PMID:1976570
- hh (hedgehog): hh<AC> PMID:10978284
- hb (hunchback): hb<12> PMID:7555732; hb<unspecified>
- nkd (naked cuticle): nkd<2> PMID:10978284
- dpp (decapentaplegic): dpp<H46> PMID:10978284
- arm (armadillo): arm<1> PMID:10978284
- wg (wingless): wg<l-17> PMID:10978284
- bcd (bicoid): bcd<unspecified>
- gro (groucho): gro<B48> PMID:19282966

Further genes annotated to more specific terms (25):
- Scr (Sex combs reduced)
- tsh (teashirt)
- ftz (fushi tarazu)
- gt (giant)
- bowl (brother of odd with entrails limited)
- mod (modulo)
- run (runt)
- exu (exuperantia)
- Ubx (Ultrabithorax)
- slp1 (sloppy paired 1)
- gcm (glial cells missing)
- Dfd (Deformed)
- hry (hairy)
- N (Notch)
- cnc (cap-n-collar)
- btd (buttonhead)
- esc (extra sexcombs)
- opa (odd paired)
- ems (empty spiracles)
- prd (paired)
- mam (mastermind)
- apt (apontic)
- odd (odd skipped)
- tor (torso)
- salm (spalt major)

Phenotype: embryonic gnathal segment
Any gnathal segment of the embryo.
Identifier: FBbt:00000162
Parent terms: is a gnathal segment; is a embryonic head segment
Child terms with annotated genes: embryonic mandibular segment (9); embryonic maxillary segment (14); embryonic labial segment (16); embryonic gnathal neuromere (2)
